Organism: Sus scrofa
Source: Gene Ontology annotations
Aspect: molecular function
Evidence codes: IBA biological aspect of ancestor; IEA electronic annotation

Genes annotated directly (5):
- DLG2 (discs large MAGUK scaffold protein 2): enables, IEA
- SHANK1 (SH3 and multiple ankyrin repeat domains 1): enables, IEA
- DLG1 (discs large MAGUK scaffold protein 1): enables, IBA
- TANC2 (tetratricopeptide repeat, ankyrin repeat and coiled-coil containing 2): enables, IBA
- MPP2 (MAGUK p55 scaffold protein 2): enables, IEA

GO term: structural constituent of postsynaptic density
The action of a molecule that contributes to the structural integrity of a postsynaptic density.
Identifier: GO:0098919
Parent terms: is a structural constituent of postsynaptic specialization
